# neural plate axis specification

Organism: Rattus norvegicus
Source: Gene Ontology annotations
Aspect: biological process
Evidence codes: ISO sequence orthology

The pattern specification process in which the axes of the nervous system are established.

Genes annotated directly (2):
- C2cd3 (C2 domain containing 3 centriole elongation regulator): acts upstream of or within, ISO
- Ptch1 (patched 1): involved in, ISO

Identifier: GO:0021997
Parent terms: is a embryonic axis specification; part of neural plate development; part of neural plate pattern specification
